signal transduction
Candida dubliniensis CD36, Gene Ontology annotations

The cellular process in which a signal is conveyed to trigger a change in the activity or state of a cell. Signal transduction begins with reception of a signal (e.g. a ligand binding to a receptor or receptor activation by a stimulus such as light), or for signal transduction in the absence of ligand, signal-withdrawal or the activity of a constitutively active receptor. Signal transduction ends with regulation of a downstream cellular process, e.g. regulation of transcription or regulation of a metabolic process. Signal transduction covers signaling from receptors located on the surface of the cell and signaling via molecules located within the cell. For signaling between cells, signal transduction is restricted to events at and within the receiving cell.

Identifier: GO:0007165
Parent terms: is a cellular process; is a regulation of cellular process; part of cell communication; part of signaling; part of cellular response to stimulus
Child terms with annotated genes: G protein-coupled receptor signaling pathway (9); carbohydrate mediated signaling (4); intracellular signal transduction (106)
Aspect: biological process
Evidence codes: IEA electronic annotation

Genes annotated directly: acts upstream of or within, IEA (23):
BEM2, BEM3, CAG1, CD36_32810, CD36_71740, CHK1, CYR1, ECM25, LRG1, NIK1, PDE2, RAS1, RAS2, RGA2, RGD1, RGD3, RHB1, RSR1, RTS1, SAC7, SLN1, STE4, STE50

Further genes annotated to more specific terms (104):
BUD5, SKN7, CSM3, CD36_30810, PLC1, TEL1, GCN1, HTA1, ASC1, CDC24, MEC1, STE2, CD36_01680, CD36_17640, BMH1, SSK1, DCK1, SRV2, CDH1, CD36_73920, CD36_65200, SSK2, RCN1, SRR1, TPK2,
CD36_05940, CBK1, PLD1, MOB2, CD36_72430, CD36_19830, TOR1, CDC48, MAD2, IPL1, CDC5, RHO3, CAS4, SCH9, DBF2, MRS6, CDC28, IRA2, FLC2, TEM1, CD36_33090, STE18, RFC2, IML1, HOG1,
CD36_43640, CD36_61600, GPA2, CD36_65610, CD36_87040, CD36_11630, ROM2, CD36_60210, BCY1, CD36_13000, STE3, DDC1, SOG2, KAR2, CDC14, RHO2, CD36_60470, IRE1, RIM15, CD36_33530, CD36_00840, DCK2, CD36_31570, MDS3, UBC4,
YPD1, CSC25, KOG1, TCO89, CDC7, CD36_22530, CRL1, GDI1, SST2, MRE11, GLE2, CDC6, ORC1, RAC1, CNA1, CDC42, BUB1, GCN2, RAD53, CDC45, RIM11, SKI2, CDC15, LTE1, TSC11,
MEC3, CD36_28180, GIN4, SNF1
